GO term: seryl-tRNA aminoacylation
Species: Saccharomyces cerevisiae S288C
Database: Gene Ontology annotations
Description: The process of coupling serine to seryl-tRNA, catalyzed by seryl-tRNA synthetase. The seryl-tRNA synthetase is a class-II synthetase. The activated amino acid is transferred to the 3'-OH group of a serine-accetping tRNA.
Identifier: GO:0006434
Parent terms: is a tRNA aminoacylation for protein translation
Child terms with annotated genes: mitochondrial seryl-tRNA aminoacylation (1)
Aspect: biological process
Evidence codes: IBA biological aspect of ancestor; IDA direct assay; IEA electronic annotation

Genes annotated directly (2):
- SES1 (serine--tRNA ligase SES1): involved in, IDA PMID:3031581; IEA; IBA
- DIA4 (putative serine--tRNA ligase DIA4): involved in, IEA
